GO term: ferric iron binding
Species: Arabidopsis thaliana
Database: Gene Ontology annotations
Description: Binding to a ferric iron ion, Fe(III).
Identifier: GO:0008199
Parent terms: is a iron ion binding
Aspect: molecular function
Evidence codes: IBA biological aspect of ancestor; IDA direct assay; IEA electronic annotation; IPI physical interaction

Genes annotated directly (2):
- AT4G10130 (DNAJ heat shock N-terminal domain-containing protein): enables, IDA PMID:39281955
- AT3G53770 (late embryogenesis abundant 3 (LEA3) family protein): enables, IPI with ChEBI:29034 PMID:33474748

Genes annotated directly: enables, IBA (5):
- AT1G25230 (Calcineurin-like metallo-phosphoesterase superfamily protein)
- PAP17 (purple acid phosphatase 17)
- PAP3 (purple acid phosphatase 3)
- PAP7 (purple acid phosphatase 7)
- PAP8 (purple acid phosphatase 8)

Genes annotated directly: enables, IEA; IBA (6):
AT3G61010, FER1, FER2, FER3, FER4, FH
